Organism: Homo sapiens
Source: ChEA3 tissue library, innate immunity
Content: genes co-expressed with the factor in samples of this tissue

Co-expressed genes (300):
CCDC32, SUGP1, GLRA1, RP11-495P10.10, RP11-694O4.1, TLL2, ZNF408, NRIP2, ABCB1, SLC52A3, CLDND2, ZBTB24, HCG27, CATSPER2P1, COA1, CDAN1, RP11-648O15.1, OR7A17, ACSM3, OAZ3, ENPP7P8, LLNLR-285B5.1, TBC1D29P, EEF1DP1, NPAP1P2,
ACSM1, RP11-314N13.10, CNGA1, DEDD, IGKJ5, IARS2P1, RBM11, RP13-1056D16.2, RP11-201O14.1, RP11-156G14.6, PSMD10P1, CTD-2611O12.6, RP11-737O24.3, CRYBA1, RP11-395P16.1, PABPC1P6, CEACAMP3, AC002310.10, FAM27D1, PABPC1P12, PABPC1P13, RP11-10F11.3, OR4C9P, PABPC1P9, CTD-2350C19.5,
OR1E1, AC093166.2, PABPC1P8, CTD-3018O17.5, RP11-1217F2.22, CTC-352P4.1, ADH1C, IGHV3-20, UBTFL5, AL355480.1, FXYD3, RP11-241F15.1, MDH1B, PCNAP3, CIAO3, RP11-674I16.2, DSG1, MTND5P19, RPL23AP75, NRAP, AC233755.2, RPS3AP44, BORCS8, PLIN1, FAM218A,
IGKV3-11, RP11-161H23.8, AC009961.5, RP11-93I21.2, CFL1P5, BCO1, FBXO7, GSTZ1, SETP10, UBTFL1, SCTR, ZDHHC23, LRRC37A11P, DDX50P1, CTD-2616J11.11, XXBAC-B33L19.15, PSMC1P5, ERCC5, RP11-822E23.6, GLYATL1, ARL9, PRICKLE3, HSPE1P27, RP1, FHIP2B,
AP4M1, FDPSP8, DMRT1, ABCC13, TBC1D25, MTND5P9, AGAP5, ANKRD18B, NEK10, STIM1, GLYATL1P2, RPSAP76, PSMF1, DIPK2B, IGKV3D-11, GEMIN8, PROX2, C12orf42, FAM86C1P, ZNF566, KIAA0825, ELF3, ZC3H3, CFAP100, ZMYM1,
WBP2NL, CHMP1B2P, BBIP1, ADAMTS6, RP11-159F24.2, RPS2P45, TTC21A, RPL39P36, RPL9P3, KB-1027C11.4, FGD3, ELK4, EIF2B2, RP11-15B24.5, RIPPLY3, AC004381.8, RNPS1P1, IGHV3-43, PATE2, IGKJ1, AC241377.1, FAM151B, IGHEP2, CCDC38, DDX6P2,
DUX4L45, DDX19B, IGKJ3, INTS9, ZNF599, PGBD1, RP11-61D1.3, PLA2G4D, ZNF136, C8orf44, ENPP6, CRIPTO, ARHGAP42P5, TRIM61, AGAP4, BMS1P17, FRMD1, OFCC1, HMGB1P3, PSMD10P2, HMGB1P39, PIGL, ZNF282, IGKJ4, MARK2P4,
IGHJ4, AC026248.1, LDHAL6CP, AC241585.1, AL132640.1, GS1-124K5.2, STX16-NPEPL1, RP11-163E9.1, ATG9A, SLC35A2, BX004987.1, JAK3, ACTL11P, CCDC97, TMUB2, RP11-371E8.4, AL022067.1, WDR45, DENND1C, NPHS1, C4BPA, AC011330.5, FYB2, NTRK1, APOBEC3F,
RP11-333E13.4, BUD13, PABPC1L2A, LIPE, DUX4L31, MAGEB10, ZYG11A, TAPBP, RNF4, CTCFL, FBXO5, AC009060.2, AC016712.1, LBX2, SMIM10, PELI3, SLC6A14, VRK3, UBA7, CTA-313A17.2, CCDC198, CLEC3A, PANO1, BORCS6, OXER1,
IMMP2L, RP11-646I6.3, ZSCAN12, SYNE4, FOXL2NB, MSANTD1, CDH15, DFFB, TENT5C, SHISAL2A, PNKP, RPL13AP20, IGHM, PPIL2, TAMM41, FUT2BP, GPR83, RP11-452D2.2, POLR2C, PSPN, CEACAM5, SGO1, WDR72, KASH5, FBXW12,
GALNTL5, CH17-472G23.2, BTN3A2, CRADD, TBC1D10C, RHBDD1, ZNF414, CALML4, NSMCE4A, PXMP2, SMIM31, NOX4, CORIN, BRF2, NR6A1, RPP40, S1PR1, LPAL2, TCP11L2, DNTTIP1, ALG1L1P, ZNF500, EFCAB10, GTF2H2C_2, SIPA1L3,
SCYL1, HDHD3, SLC36A2, AMY2B, ZNF862, DLEU1, MTND5P35, DELE1, TFAP2E, AMD1P4, CACNA1I, LPIN3, PLPP5, LRP5L, SYVN1, ANKAR, BRD9, HEATR4, TRIM11, MRPS25, VRTN, TMEM184A, ATP1A4, WDR46, RPUSD4

Transcription factor: ZNF341 (zinc finger protein 341)
